Disease: amelogenesis imperfecta type 3A
Species: Xenopus tropicalis
Database: Alliance of Genome Resources disease annotations
Description: An amelogenesis imperfecta type 3 that has material basis in heterozygous mutation in the FAM83H gene on chromosome 8q24.
Identifier: DOID:0110055
Synonyms: ADHCAI; AI3A; amelogenesis imperfecta, hypocalcification type, autosomal dominant; amelogenesis imperfecta hypomineralization type; amelogenesis imperfecta type IIIA; FAM83H-related condition
Parent terms: is a autosomal dominant disease; is a amelogenesis imperfecta type 3
Evidence codes: IEA electronic annotation

Associated genes (1):
- sack1h (scaffolding CK1 anchoring protein H): implicated via orthology, IEA based on SACK1H (Hsa)
